Lupus Erythematosus, Cutaneous
Homo sapiens, Enrichr library PhenGenI Association 2021

Set type: genes mapped to variants associated with a trait
Resource: https://www.ncbi.nlm.nih.gov/gap/phegeni

Genes (12):
- TRIM39 (tripartite motif containing 39)
- TRIM39-RPP21 (TRIM39-RPP21 readthrough)
- HLA-DQA1 (major histocompatibility complex, class II, DQ alpha 1)
- LINC00243 (long independently transcribed non-coding RNA 243)
- RPS17P1 (ribosomal protein S17 pseudogene 1)
- HCG20 (HLA complex group 20)
- LY6G5B (lymphocyte antigen 6 family member G5B)
- CSNK2B (casein kinase 2 beta)
- NAPGP2 (N-ethylmaleimide-sensitive factor attachment protein, gamma pseudogene 2)
- PSORS1C1 (psoriasis susceptibility 1 candidate 1)
- LINC01015 (long independently transcribed non-coding RNA 1015)
- MUC21 (mucin 21, cell surface associated)
